intermediate cell mass of mesoderm
Danio rerio, FishEnrichr library Anatomy GeneRIF Predicted zscore

Set type: genes predicted for the term from their co-expression with genes already linked to it

Genes (35):
itga5, mvp, rab8a, scinlb, myo1cb, ak2, cxcr4b, mmp25b, rock2a, ponzr1, stat3, ltbp3, dusp6, fli1rs, spi1b, mafba, lmo2, klf2b, cebpa, wt1a, cpa5, atf3, ccdc80, sec61a1a, smtnl2,
tpcn2, erbb2, ahr2, anxa4, myb, selp, mpx, aldh8a1, add3a, gna13b
